Organism: Homo sapiens
Source: Probes & Drugs

Targets (4):
- PDE4A (phosphodiesterase 4A): inhibitor; biochemical pActivity 10.4; cellular pActivity 10.4; drug target
- PDE4B (phosphodiesterase 4B): inhibitor; biochemical pActivity 10.4; cellular pActivity 10.4; drug target
- PDE4C (phosphodiesterase 4C): inhibitor; biochemical pActivity 10.4; cellular pActivity 10.4; drug target
- PDE4D (phosphodiesterase 4D): inhibitor; biochemical pActivity 10.4; cellular pActivity 10.4; drug target

Compound: Tanimilast
